Organism: Homo sapiens
Source: ChEA3 tissue library, circulatory
Content: genes co-expressed with the factor in samples of this tissue

Co-expressed genes (300):
IGHVII-30-43 H4C3 OSER1 NGDN NFKBIA CCRL2 ZFP91-CNTF ICAM4 CHURC1-FNTB BCL2A1 FTLP5 G0S2 CCL20 FTLP8 NR4A2 CCL4 RPS23P8 HCAR2 CXCL2 AC006978.6 FTLP15 CCL3 TREM2 TIMM8BP2 TRBC1
CH17-8C20.5 ZFAND2A HMGB1P21 NACA3P CD8A ZNF267 CD83 FCER1G FOS CCL3L3 GMFG HCAR3 H3-3B HES1 GCHFR HSPE1P4 HLA-DRB3 PLEK TRAPPC2B CA2 RPL36AL LY96 TRAC HSPA1A POLR1H
ZNG1B HSPA6 MTND1P23 CCR5 BIRC3 DUSP2 CTD-2062F14.2 FTLP2 CXCL3 GADD45B HLA-DRB5 RSRC2 RPS27P27 TYROBP APOC1 LY86 TRGC2 RP11-34P1.2 HSPE1P3 SLAMF1 STX11 FOSB CD52 ID2 AQP9
NDUFB2 HLA-DRB1 ABCB5 CCDC59 IGSF6 AC092933.4 BANP CTB-63M22.1 CAMTA1 LCK MTCO2P2 SELENOK ZP3 UQCR10 TRGC1 EID3 GADD45G SS18L2 RP11-40C6.2 RPS7P3 RGS17P1 RPL5P34 CPVL CCDC152 SCNM1
EOMES NINJ1 HCST IL2RG MRNIP IL23A MMP9 RPL3P4 MAP3K8 AK6 SMIM26 SLAMF7 COX6A1 PILRA APOC1P1 SLIRP ATF3 HS3ST2 UBBP4 KLRB1 PLAUR TMEM107 BCAS2 IGFLR1 NDUFA6
RP11-849H4.2 FTLP14 XCL2 TMEM35B TRAT1 KLF10 IER5 AIF1 SAT1 ALOX5AP RP11-251G23.2 CWC25 THEMIS AL691477.1 AP000687.1 COX17 RP11-368J21.3 RPS18P9 PKD2L2 CTD-2027G2.1 FBXO34 ZNF724 UTS2 EMC4 ZCCHC10
MRPS18C FMC1 RP11-12A2.1 COXFA4L3 EIF4A3 CCL4L2 GZMH C1QA AC074019.2 KMO SPP1 COA3 GPR84 TMEM176B CD3D TOMM5 MS4A4A SNX10 HLA-DMA PRF1 FTLP3 PLA2G7 FOLR2 AC007881.4 UBB
SDS SNIP1 NDUFA12 MAP1LC3B2 RBM48 RP11-561B11.1 NRBF2P3 RNF113A COX17P1 HLA-DPB1 CFHR1 CIAO2A PSMC1P5 PIK3R5 TBX21 CGRRF1 TANK MOGAT1 IL2RB CHMP4A CCDC174 PCDHGA10 BID CD300LB COX5B
CST7 ARC TRBC2 C1orf54 TBCC CAGE1 FGR HLA-DRA MRPL57 ATP5PF USE1 NFKB1 RPP21 HEY1 RP11-692N5.2 RP11-157G21.2 JUN GCNA CHMP1B TNFSF14 CD58 SNRPG RPLP1P11 HMGB1P3 VAMP8
PMAIP1 SAP18 GLA DBR1 NCF4 TM4SF19-DYNLT2B ZNF177 RP11-435P24.2 SLC4A10 TRAV6 CCL5 CLVS1 HIGD1B NFKBID EAF2 RP11-30B1.1 CXCL8 GPR183 AKR1D1 WTAP DNAJB1 RP11-794C22.2 NCBP2AS2 B3GNT6 TMEM26
NDUFA13 ARID4B ATP5F1EP2 CDH18 SGPP2 AC109638.1 STX8 ATP5MK ELOC GNLY ANKRD49 KRTAP3-2 SERF1A AP000580.1 CYP20A1 VRTN APOE CALHM6 RP11-465B22.3 RP11-452N17.1 RP11-597G23.1 LYSMD4 RP11-347J14.4 RP11-294J22.5 UNCX
IL1RN MTLN SERTAD1 CTD-2179L22.1 ZNHIT1P1 TM4SF19 OTOA RP11-686D22.10 RP11-449H3.3 CTSS RPL5P28 VMO1 CARD16 GTF2B CD80 PRMT9 HLA-DRB7 FTLP17 TXNP3 RBM8A ELOB IL18 RP4-591B8.2 CD300LF OSM

Transcription factor: ZNF394 (zinc finger protein 394)
